tyrosinemia
Mus musculus, Rat Genome Database disease ontology annotations

An amino acid metabolic disorder that involves impaired break down of the amino acid tyrosine.

Identifier: DOID:9275
Synonyms: FAH deficiency; fumarylacetoacetase deficiencies; fumarylacetoacetase deficiency; fumarylacetoacetase deficiency disease; fumarylacetoacetase deficiency diseases; Hereditary Tyrosinemia
Parent terms: is a Metabolic Brain Diseases, Inborn; is a amino acid metabolic disorder
Child terms with annotated genes: tyrosinemia type II (1); tyrosinemia type I (1); tyrosinemia type III (1); hawkinsinuria (1)
Evidence codes: IAGP association of genotype and phenotype; ISO sequence orthology

Genes annotated directly (5):
- Als2 (alsin Rho guanine nucleotide exchange factor): ISO from ClinVar PMID:32581362
- Fah (fumarylacetoacetate hydrolase): IAGP PMID:11209059; ISO from ClinVar PMID:11278491; ISO from CTD PMID:12899938
- Hpd (4-hydroxyphenylpyruvic acid dioxygenase): ISO from CTD; ISO from ClinVar PMID:32581362
- Pura (purine rich element binding protein A): ISO from ClinVar PMID:25741868
- Tat (tyrosine aminotransferase): ISO from CTD; ISO from ClinVar PMID:16574453 | susceptibility, ISO PMID:1357662
